Gene list: 16166195-Table2b
Species: Homo sapiens
Database: Harmonizome dataset GeneSigDB Published Gene Signatures
Study: PMID:16166195
Link: http://genesigdb.org/genesigdb/signaturedetail.jsp?signatureId=16166195-Table2b
Set type: PubMedID
Association: gene-PubMedID associations by PubMedID of publication reporting gene signature
Measurement: association by data aggregation

Genes (10):
CADM3, DSC2, DSG2, FABP7, LGALS7, MYB, PCBD1, RGN, ZBP1, ZG16
